TG(18:4(6Z,9Z,12Z,15Z)/18:3(9Z,12Z,15Z)/18:4(6Z,9Z,12Z,15Z))
Homo sapiens, Harmonizome dataset HMDB Metabolites of Enzymes

Link: http://www.hmdb.ca/metabolites/HMDB55495
Set type: metabolite
Association: protein-metabolite associations by manual literature curation
Measurement: association by literature curation

Genes (34):
APOA1 APOA4 APOA5 APOB APOC3 APOE CD36 CEL CES1 CETP CPT1A CPT1B CPT2 DGAT1 DGAT2 LIPA LIPC LIPE LIPF LIPG LPL MGLL MOGAT1 MOGAT2 MOGAT3
MTTP P4HB PLB1 PNLIP PNLIPRP1 PNLIPRP2 PNPLA3 PNPLA4 SLC27A1
